Synovitis acne pustulosis hyperostosis osteitis
Homo sapiens, Enrichr library Rare Diseases AutoRIF ARCHS4 Predictions

Set type: genes associated with a disease
Resource: https://amp.pharm.mssm.edu/geneshot/

Genes (200):
LCP2 ADGRG3 TGFB1 PTAFR CD53 PRKCD STAT6 RHOG NLRC5 LGALS9 ELF4 ATG16L2 LRCH4 TLR8 CCR1 RASSF5 AKNA MOB3A PTPRC PLCB2 SECTM1 NOD2 MYO9B NCF2 OSCAR
LILRA2 HCK MX2 ADGRE5 FGR DENND3 THEMIS2 VAV1 ADAM8 GNAI2 ICAM3 AOAH CLEC7A CTSS ADA2 TLR1 ABCA7 HLA-B NCF1C CYTH4 CFP SUN2 TLR2 MCL1 HRH2
FCN1 CPPED1 ARHGAP30 CCDC88B IL17RA GRK2 SLC11A1 LILRA5 PPP1R18 GMIP MXD1 AC018755.18 CHST15 CD4 NFAM1 STX11 PIK3CD DOK3 ACSL1 TYMP CYTH1 SSH2 TMEM71 GPSM3 PTPN6
IRF1 NCF1B TNFAIP2 SELPLG IL10RA RIN3 SLC12A9 BCL3 SIRPB2 TLR4 APBB1IP PPM1M CLEC4E LILRB2 CSF2RB R3HDM4 PARVG FMNL1 SIGLEC9 RGS14 SLC43A2 EFHD2 PSTPIP1 MYO1G ITGAM
DOCK8 HLA-C GLT1D1 ARHGAP45 HLA-A EVI2B PLBD1 PILRA CORO1A SIGLEC14 ADGRE2 ARHGAP4 APOBEC3A LAPTM5 PSD4 ZDHHC18 NBEAL2 LITAF TAP1 CDC42SE1 HLA-E MYO1F BCL6 IL6R HK3
WIPF1 SPI1 CEACAM3 GBP2 P2RY13 ABTB1 HCLS1 MMP25 SMAP2 CD300LB PIK3R5 LCP1 RPS6KA1 DOCK2 FGL2 ARAP1 TBXAS1 AP5B1 ITM2B CXCR1 MPEG1 RASSF2 WAS SIGLEC5 LYN
ARHGAP9 APOBR LILRB3 PLEKHO2 TREM1 SBNO2 CSF3R RASGRP4 STK40 AQP9 KCNQ1 ARHGAP27 ARHGAP25 NADK LILRA6 ARHGEF1 NCF1 STXBP2 TCIRG1 CXCR2 MYD88 VNN2 LILRA1 C5AR1 LSP1
VASP TNFRSF14 ALOX5 FGD3 ARRB2 NCKAP1L NCF4 ITGAX MNDA TNFRSF1B TNFRSF10C ADCY7 FPR2 FPR1 SIRPB1 SH3BP1 RIPOR2 JAML TAGAP FCGR3A VSIR FRAT1 LRRC25 RNF149 DPEP2
